GO term: Rab-protein geranylgeranyltransferase complex
Species: Candida albicans SC5314
Database: Gene Ontology annotations
Description: An protein-containing complex which catalyzes of the transfer of a geranyl-geranyl group from geranylgeranyl pyrophosphate to a Rab protein. In mammals it is composed of an alpha and a beta subunit, and associates with an accessory protein Rep (Rab escort protein).
Identifier: GO:0005968
Synonyms: GGTase-II complex; Rab geranylgeranyltransferase complex; RabGGTase complex
Parent terms: is a transferase complex; part of cytoplasm
Aspect: cellular component
Evidence codes: IBA biological aspect of ancestor

Genes annotated directly (3):
- CAALFM_C307170CA (GTPase-activating protein): part of, IBA
- BET4 (Rab geranylgeranyltransferase): part of, IBA
- BET2 (Rab geranylgeranyltransferase): part of, IBA
